phosphoenolpyruvate carboxykinase (GTP) activity
Xenopus laevis, Gene Ontology annotations

Catalysis of the reaction: GTP + oxaloacetate = GDP + phosphoenolpyruvate + CO2.

Identifier: GO:0004613
Synonyms: phosphoenolpyruvate carboxylase (GTP)
Parent terms: is a phosphoenolpyruvate carboxykinase activity
Aspect: molecular function
Evidence codes: IEA electronic annotation

Genes annotated directly: enables, IEA (4):
- pck2.S (phosphoenolpyruvate carboxykinase 2 (mitochondrial) S homeolog)
- pck2.L (phosphoenolpyruvate carboxykinase 2 (mitochondrial) L homeolog)
- pck1.L (phosphoenolpyruvate carboxykinase 1 L homeolog)
- pck1.S (phosphoenolpyruvate carboxykinase 1 S homeolog)
